Disease: myocardial infarction
Species: Mus musculus
Database: Alliance of Genome Resources disease annotations
Description: A coronary artery disease characterized by myocardial cell death (myocardial necrosis) due to prolonged ischaemia.
Identifier: DOID:5844
Synonyms: Cardiovascular Stroke; cardiovascular strokes; heart attack; Heart Attacks; LRP8-RELATED CONDITION; Myocardial Infarct
Parent terms: is a coronary artery disease; is a Myocardial Ischemia
Child terms with annotated genes: anterolateral myocardial infarction (1); acute myocardial infarction (44)
Evidence codes: IEA electronic annotation

Associated genes (361):
- Abcb1a: implicated via orthology, IEA based on ABCB1 (Hsa)
- Abcb1b: implicated via orthology, IEA based on ABCB1 (Hsa)
- Ace: implicated via orthology, IEA based on ACE (Hsa) | marker via orthology, IEA based on Ace (Rno)
- Ace2: implicated via orthology, IEA based on Ace2 (Rno)
- Adamts1: marker via orthology, IEA based on Adamts1 (Rno)
- Add1 (adducin 1): implicated via orthology, IEA based on ADD1 (Hsa)
- Adipoq: marker via orthology, IEA based on Adipoq (Rno)
- Adra2b: implicated via orthology, IEA based on ADRA2B (Hsa)
- Adrb1: implicated via orthology, IEA based on Adrb1 (Rno)
- Adrb2: implicated via orthology, IEA based on ADRB2 (Hsa) | marker via orthology, IEA based on Adrb2 (Rno)
- Ager: marker via orthology, IEA based on Ager (Rno) | implicated via orthology, IEA based on AGER (Hsa)
- Agt: implicated via orthology, IEA based on AGT (Hsa), Agt (Rno); IEA based on AGT (Hsa)
- Agtr1a: implicated via orthology, IEA based on AGTR1 (Hsa) | marker via orthology, IEA based on Agtr1a (Rno)
- Agtr1b: implicated via orthology, IEA based on AGTR1 (Hsa)
- Ahsg: marker via orthology, IEA based on AHSG (Hsa)
- Aimp1: marker via orthology, IEA based on Aimp1 (Rno)
- Ak1: marker via orthology, IEA based on Ak1 (Rno)
- Akt1: implicated via orthology, IEA based on Akt1 (Rno) | marker via orthology, IEA based on AKT1 (Hsa)
- Aldh2: implicated via orthology, IEA based on ALDH2 (Hsa)
- Alox5ap (arachidonate 5-lipoxygenase activating protein): implicated via orthology, IEA based on ALOX5AP (Hsa)
- Ang (angiogenin, ribonuclease, RNase A family, 5): implicated via orthology, IEA based on ANG (Hsa)
- Ang2: implicated via orthology, IEA based on ANG (Hsa)
- Ang3: implicated via orthology, IEA based on ANG (Hsa)
- Ang4 (angiogenin, ribonuclease A family, member 4): implicated via orthology, IEA based on ANG (Hsa)
- Ang5: implicated via orthology, IEA based on ANG (Hsa)
- Ang6: implicated via orthology, IEA based on ANG (Hsa)
- Angpt1: marker via orthology, IEA based on Angpt1 (Rno)
- Angpt2: marker via orthology, IEA based on Angpt2 (Rno)
- Anxa5: implicated via orthology, IEA based on ANXA5 (Hsa) | marker via orthology, IEA based on ANXA5 (Hsa), Anxa5 (Rno)
- Apex1: implicated via orthology, IEA based on APEX1 (Hsa)
- Apoa1 (apolipoprotein A-I): marker via orthology, IEA based on Apoa1 (Rno) | implicated via orthology, IEA based on APOA1 (Hsa)
- Apoa4: implicated via orthology, IEA based on APOA4 (Hsa)
- Apoc3: implicated via orthology, IEA based on APOC3 (Hsa)
- Apoe: implicated via orthology, IEA based on APOE (Hsa)
- Apoh: implicated via orthology, IEA based on APOH (Hsa), Apoh (Rno)
- Atg7: marker via orthology, IEA based on Atg7 (Rno)
- Atp5f1d: marker via orthology, IEA based on Atp5f1d (Rno)
- Atp5mc2: marker via orthology, IEA based on ATP5MC2 (Hsa)
- Avpr1a: implicated via orthology, IEA based on Avpr1a (Rno)
- Bcl2l1: implicated via orthology, IEA based on Bcl2l1 (Rno)
- Bdkrb1 (bradykinin receptor, beta 1): marker via orthology, IEA based on Bdkrb1 (Rno)
- Bdkrb2: marker via orthology, IEA based on Bdkrb2 (Rno)
- Becn1: marker via orthology, IEA based on Becn1 (Rno)
- Birc5: marker via orthology, IEA based on Birc5 (Rno)
- Bnip3: marker via orthology, IEA based on Bnip3 (Rno)
- Brinp3: implicated via orthology, IEA based on BRINP3 (Hsa)
- C1qtnf6: marker via orthology, IEA based on C1qtnf6 (Rno)
- C3: marker via orthology, IEA based on C3 (Rno)
- C8a: marker via orthology, IEA based on C8a (Rno)
- C8b: marker via orthology, IEA based on C8b (Rno)
- Cacybp: marker via orthology, IEA based on Cacybp (Rno)
- Camk2d: marker via orthology, IEA based on Camk2d (Rno)
- Casp1: marker via orthology, IEA based on Casp1 (Rno)
- Casp3: marker via orthology, IEA based on Casp3 (Rno)
- Casr: marker via orthology, IEA based on Casr (Rno)
- Cat: marker via orthology, IEA based on Cat (Rno)
- Cav3: marker via orthology, IEA based on Cav3 (Rno)
- Ccl12: implicated via orthology, IEA based on CCL2 (Hsa)
- Ccl2: marker via orthology, IEA based on Ccl2 (Rno) | implicated via orthology, IEA based on CCL2 (Hsa), Ccl2 (Rno)
- Ccl5: marker via orthology, IEA based on Ccl5 (Rno)
- Ccn1: marker via orthology, IEA based on CCN1 (Hsa)
- Ccn2: marker via orthology, IEA based on Ccn2 (Rno)
- Ccna2 (cyclin A2): marker via orthology, IEA based on Ccna2 (Rno)
- Ccr2: implicated via orthology, IEA based on CCR2 (Hsa)
- Ccr3: implicated via orthology, IEA based on Ccr3 (Rno)
- Cd14: implicated via orthology, IEA based on CD14 (Hsa)
- Cd36: implicated via orthology, IEA based on Cd36 (Rno)
- Cd40lg: marker via orthology, IEA based on CD40LG (Hsa)
- Cd59a: marker via orthology, IEA based on Cd59b (Rno)
- Cd59b: marker via orthology, IEA based on Cd59b (Rno)
- Cdkn1b: implicated via orthology, IEA based on Cdkn1b (Rno)
- Cfl1 (cofilin 1, non-muscle): implicated via orthology, IEA based on Cfl1 (Rno)
- Chi3l1 (chitinase 3 like 1): marker via orthology, IEA based on CHI3L1 (Hsa)
- Ciita: implicated via orthology, IEA based on CIITA (Hsa)
- Clu: implicated via orthology, IEA based on CLU (Hsa)
- Col1a1: marker via orthology, IEA based on Col1a1 (Rno)
- Col3a1: marker via orthology, IEA based on Col3a1 (Rno)
- Col4a1: implicated via orthology, IEA based on COL4A1 (Hsa)
- Col6a2: marker via orthology, IEA based on COL6A2 (Hsa)
- Col6a3: implicated via orthology, IEA based on COL6A3 (Hsa)
- Crp (C-reactive protein, pentraxin-related): marker via orthology, IEA based on CRP (Hsa), Crp (Rno)
- Cs: implicated via orthology, IEA based on Cs (Rno)
- Csf2: implicated via orthology, IEA based on Csf2 (Rno)
- Csf3: implicated via orthology, IEA based on CSF3 (Hsa)
- Csl: implicated via orthology, IEA based on Cs (Rno)
- Csnk2a1: marker via orthology, IEA based on Csnk2a1 (Rno)
- Csnk2b: marker via orthology, IEA based on Csnk2b (Rno)
- Ctla4: implicated via orthology, IEA based on CTLA4 (Hsa)
- Ctsb: marker via orthology, IEA based on Ctsb (Rno)
- Cxcl12 (C-X-C motif chemokine ligand 12): marker via orthology, IEA based on Cxcl12 (Rno)
- Cyba: marker via orthology, IEA based on Cyba (Rno)
- Cybb: marker via orthology, IEA based on Cybb (Rno)
- Cyp11b2 (cytochrome P450, family 11, subfamily b, polypeptide 2): implicated via orthology, IEA based on Cyp11b2 (Rno)
- Cyp1b1: implicated via orthology, IEA based on Cyp1b1 (Rno)
- Cyp2j11: implicated via orthology, IEA based on CYP2J2 (Hsa)
- Cyp2j12: implicated via orthology, IEA based on CYP2J2 (Hsa)
- Cyp2j13: implicated via orthology, IEA based on CYP2J2 (Hsa)
- Cyp2j5: implicated via orthology, IEA based on CYP2J2 (Hsa)
- Cyp2j6: implicated via orthology, IEA based on CYP2J2 (Hsa)
- Cyp2j7: implicated via orthology, IEA based on CYP2J2 (Hsa)
- Cyp2j8: implicated via orthology, IEA based on CYP2J2 (Hsa)
- Cyp2j9 (cytochrome P450, family 2, subfamily j, polypeptide 9): implicated via orthology, IEA based on CYP2J2 (Hsa)
- Cyp2r1: implicated via orthology, IEA based on CYP2R1 (Hsa)
- Dab2: implicated via orthology, IEA based on Dab2 (Rno)
- Dab2ip: implicated via orthology, IEA based on DAB2IP (Hsa)
- Dag1: implicated via orthology, IEA based on Dag1 (Rno)
- Dcn: marker via orthology, IEA based on Dcn (Rno)
- Dvl1: marker via orthology, IEA based on Dvl1 (Rno)
- Dyrk1a: marker via orthology, IEA based on Dyrk1a (Rno)
- Ece1: marker via orthology, IEA based on ECE1 (Hsa)
- Edn1: marker via orthology, IEA based on EDN1 (Hsa); IEA based on Edn1 (Rno)
- Edn2 (endothelin 2): marker via orthology, IEA based on Edn2 (Rno)
- Ednra: implicated via orthology, IEA based on Ednra (Rno)
- Ednrb: implicated via orthology, IEA based on Ednrb (Rno)
- Egfbp2: implicated via orthology, IEA based on KLK1 (Hsa)
- Egln1 (egl-9 family hypoxia-inducible factor 1): marker via orthology, IEA based on Egln1 (Rno)
- Egln3: marker via orthology, IEA based on Egln3 (Rno)
- Epas1: marker via orthology, IEA based on Epas1 (Rno)
- Ephb1: marker via orthology, IEA based on Ephb1 (Rno)
- Epo (erythropoietin): implicated via orthology, IEA based on EPO (Hsa)
- Epor: marker via orthology, IEA based on Epor (Rno)
- Erbb2: marker via orthology, IEA based on Erbb2 (Rno)
- Erbb4: marker via orthology, IEA based on Erbb4 (Rno)
- Esr1: implicated via orthology, IEA based on ESR1 (Hsa)
- F12: implicated via orthology, IEA based on F12 (Hsa)
- F13a1: implicated via orthology, IEA based on F13A1 (Hsa)
- F2 (coagulation factor II): implicated via orthology, IEA based on F2 (Hsa)
- F3: marker via orthology, IEA based on F3 (Rno)
- F5: implicated via orthology, IEA based on F5 (Hsa)
- F7: implicated via orthology, IEA based on F7 (Hsa)
- Fabp3: marker via orthology, IEA based on FABP3 (Hsa)
- Fga: marker via orthology, IEA based on Fga (Rno)
- Fgb: implicated via orthology, IEA based on FGB (Hsa)
- Fgf1: implicated via orthology, IEA based on FGF1 (Hsa)
- Fgg: marker via orthology, IEA based on Fgg (Rno)
- Fis1: marker via orthology, IEA based on Fis1 (Rno)
- Flt1: marker via orthology, IEA based on Flt1 (Rno)
- Fn1: marker via orthology, IEA based on Fn1 (Rno)
- Fos: marker via orthology, IEA based on Fos (Rno)
- Fto: implicated via orthology, IEA based on FTO (Hsa)
- Fzd2: marker via orthology, IEA based on Fzd2 (Rno)
- G6pd2: marker via orthology, IEA based on G6pd (Rno)
- G6pdx (glucose-6-phosphate dehydrogenase X-linked): marker via orthology, IEA based on G6pd (Rno)
- Gata4: implicated via orthology, IEA based on Gata4 (Rno)
- Gch1: marker via orthology, IEA based on Gch1 (Rno)
- Gclc: implicated via orthology, IEA based on GCLC (Hsa)
- Gclm: implicated via orthology, IEA based on GCLM (Hsa)
- Gh: implicated via orthology, IEA based on GH1 (Hsa)
- Ghrh: implicated via orthology, IEA based on Ghrh (Rno)
- Gja1: implicated via orthology, IEA based on Gja1 (Rno)
- Gja4: implicated via orthology, IEA based on GJA4 (Hsa)
- Gja5: marker via orthology, IEA based on Gja5 (Rno)
- Gp1ba: implicated via orthology, IEA based on GP1BA (Hsa)
- Gp6: implicated via orthology, IEA based on GP6 (Hsa)
- Gpt: marker via orthology, IEA based on Gpt (Rno)
- Gpx1: marker via orthology, IEA based on GPX1 (Hsa)
- Gsk3b: implicated via orthology, IEA based on Gsk3b (Rno)
- Gsn: marker via orthology, IEA based on GSN (Hsa); IEA based on Gsn (Rno)
- Gsr: marker via orthology, IEA based on Gsr (Rno)
- Hadh: marker via orthology, IEA based on Hadh (Rno)
- Hamp (hepcidin antimicrobial peptide): marker via orthology, IEA based on Hamp (Rno)
- Hamp2: marker via orthology, IEA based on Hamp (Rno)
- Hfe: implicated via orthology, IEA based on HFE (Hsa)
- Hgf: marker via orthology, IEA based on HGF (Hsa)
- Hif1a: implicated via orthology, IEA based on HIF1A (Hsa) | marker via orthology, IEA based on Hif1a (Rno)
- Hmgb1: implicated via orthology, IEA based on Hmgb1 (Rno)
- Hmox1: marker via orthology, IEA based on Hmox1 (Rno)
- Hp (haptoglobin): implicated via orthology, IEA based on HP (Hsa)
- Hsd11b2: marker via orthology, IEA based on Hsd11b2 (Rno)
- Hspd1: marker via orthology, IEA based on Hspd1 (Rno)
- Icam1: marker via orthology, IEA based on Icam1 (Rno)
- Igf1: marker via orthology, IEA based on Igf1 (Rno) | implicated via orthology, IEA based on IGF1 (Hsa)
- Igf1r: marker via orthology, IEA based on Igf1r (Rno)
- Il10: implicated via orthology, IEA based on IL10 (Hsa)
- Il17a: marker via orthology, IEA based on Il17a (Rno)
- Il18: marker via orthology, IEA based on Il18 (Rno)
- Il18bp: implicated via orthology, IEA based on IL18BP (Hsa)
- Il1b: marker via orthology, IEA based on Il1b (Rno) | implicated via orthology, IEA based on Il1b (Rno)
- Il4ra: marker via orthology, IEA based on Il4r (Rno)
- Il6: marker via orthology, IEA based on Il6 (Rno)
- Il6ra: marker via orthology, IEA based on Il6r (Rno)
- Inhba: marker via orthology, IEA based on Inhba (Rno)
- Isl1: implicated via orthology, IEA based on ISL1 (Hsa)
- Itga2: implicated via orthology, IEA based on ITGA2 (Hsa)
- Itga3: marker via orthology, IEA based on Itga3 (Rno)
- Itgb1: implicated via orthology, IEA based on Itgb1 (Rno)
- Itgb3 (integrin beta 3): implicated via orthology, IEA based on ITGB3 (Hsa) | marker via orthology, IEA based on Itgb3 (Rno)
- Itih4: implicated via orthology, IEA based on ITIH4 (Hsa)
- Jak2 (Janus kinase 2): implicated via orthology, IEA based on Jak2 (Rno)
- Kcnj2: implicated via orthology, IEA based on Kcnj2 (Rno)
- Kcnk2: marker via orthology, IEA based on Kcnk2 (Rno)
- Kcnn4: implicated via orthology, IEA based on KCNN4 (Hsa)
- Kdm6a: marker via orthology, IEA based on Kdm6a (Rno)
- Kdr: implicated via orthology, IEA based on KDR (Hsa), Kdr (Rno)
- Kif6 (kinesin family member 6): implicated via orthology, IEA based on KIF6 (Hsa)
- Klk1: implicated via orthology, IEA based on KLK1 (Hsa)
- Klk1b1: implicated via orthology, IEA based on KLK1 (Hsa)
- Klk1b11: implicated via orthology, IEA based on KLK1 (Hsa)
- Klk1b16: implicated via orthology, IEA based on KLK1 (Hsa)
- Klk1b21: implicated via orthology, IEA based on KLK1 (Hsa)
- Klk1b22: implicated via orthology, IEA based on KLK1 (Hsa)
- Klk1b24: implicated via orthology, IEA based on KLK1 (Hsa)
- Klk1b26: implicated via orthology, IEA based on KLK1 (Hsa)
- Klk1b27: implicated via orthology, IEA based on KLK1 (Hsa)
- Klk1b3: implicated via orthology, IEA based on KLK1 (Hsa)
- Klk1b4: implicated via orthology, IEA based on KLK1 (Hsa)
- Klk1b5: implicated via orthology, IEA based on KLK1 (Hsa)
- Klk1b8: implicated via orthology, IEA based on KLK1 (Hsa)
- Klk1b9: implicated via orthology, IEA based on KLK1 (Hsa)
- Lamp2: marker via orthology, IEA based on Lamp2 (Rno)
- Lcat (lecithin cholesterol acyltransferase): implicated via orthology, IEA based on Lcat (Rno)
- Lgals2: implicated via orthology, IEA based on LGALS2 (Hsa)
- Lipg: implicated via orthology, IEA based on LIPG (Hsa)
- Lpl: implicated via orthology, IEA based on LPL (Hsa)
- Lrp1: implicated via orthology, IEA based on LRP1 (Hsa)
- Lrp6: implicated via orthology, IEA based on LRP6 (Hsa)
- Lrp8: implicated via orthology, IEA based on LRP8 (Hsa)
- Lrpap1 (low density lipoprotein receptor-related protein associated protein 1): implicated via orthology, IEA based on LRPAP1 (Hsa)
- Lta: implicated via orthology, IEA based on LTA (Hsa)
- Map1lc3a: marker via orthology, IEA based on Map1lc3a (Rno)
- Map3k5: implicated via orthology, IEA based on Map3k5 (Rno)
- Map3k7: marker via orthology, IEA based on Map3k7 (Rno)
- Mapk1: implicated via orthology, IEA based on Mapk1 (Rno)
- Mapk8: marker via orthology, IEA based on Mapk8 (Rno)
- Mdh2: implicated via orthology, IEA based on Mdh2 (Rno)
- Mdk: marker via orthology, IEA based on Mdk (Rno)
- Mef2a: implicated via orthology, IEA based on MEF2A (Hsa)
- Mef2c (myocyte enhancer factor 2C): implicated via orthology, IEA based on Mef2c (Rno)
- Meox2: marker via orthology, IEA based on Meox2 (Rno)
- Mesp1: implicated via orthology, IEA based on MESP1 (Hsa)
- Mfn2: marker via orthology, IEA based on Mfn2 (Rno)
- Mgp (matrix Gla protein): implicated via orthology, IEA based on MGP (Hsa)
- Miat: implicated via orthology, IEA based on MIAT (Hsa)
- Mif: marker via orthology, IEA based on MIF (Hsa), Mif (Rno)
- Mir196a-2: implicated via orthology, IEA based on MIR196A2 (Hsa)
- Mir423: implicated via orthology, IEA based on MIR423 (Hsa)
- Mir499: implicated via orthology, IEA based on MIR499A (Hsa)
- Mlxipl: implicated via orthology, IEA based on MLXIPL (Hsa)
- Mmp13: implicated via orthology, IEA based on Mmp13 (Rno)
- Mmp14: implicated via orthology, IEA based on MMP14 (Hsa) | marker via orthology, IEA based on Mmp14 (Rno)
- Mmp1a: implicated via orthology, IEA based on MMP1 (Hsa); IEA based on MMP1 (Hsa), Mmp1 (Rno) | marker via orthology, IEA based on Mmp1 (Rno)
- Mmp1b: implicated via orthology, IEA based on MMP1 (Hsa)
- Mmp2: marker via orthology, IEA based on Mmp2 (Rno)
- Mmp3: implicated via orthology, IEA based on MMP3 (Hsa)
- Mmp9: implicated via orthology, IEA based on MMP9 (Hsa); IEA based on Mmp9 (Rno) | marker via orthology, IEA based on MMP9 (Hsa), Mmp9 (Rno)
- mt-Nd2: implicated via orthology, IEA based on MT-ND2 (Hsa)
- Mthfr: implicated via orthology, IEA based on MTHFR (Hsa)
- Mtor (mechanistic target of rapamycin kinase): implicated via orthology, IEA based on Mtor (Rno)
- Mx1: marker via orthology, IEA based on MX1 (Hsa)
- Mx2: marker via orthology, IEA based on MX1 (Hsa)
- Myh6: marker via orthology, IEA based on Myh6 (Rno)
- Myh7: marker via orthology, IEA based on Myh7 (Rno)
- Ncam1: marker via orthology, IEA based on Ncam1 (Rno)
- Nfe2l2: implicated via orthology, IEA based on Nfe2l2 (Rno)
- Nfkbia: marker via orthology, IEA based on Nfkbia (Rno)
- Ngf: implicated via orthology, IEA based on NGF (Hsa)
- Nlk (nemo like kinase): marker via orthology, IEA based on Nlk (Rno)
- Nlrp3: marker via orthology, IEA based on Nlrp3 (Rno)
- Nos2: marker via orthology, IEA based on Nos2 (Rno)
- Nos3 (nitric oxide synthase 3, endothelial cell): implicated via orthology, IEA based on NOS3 (Hsa); IEA based on NOS3 (Hsa), Nos3 (Rno) | marker via orthology, IEA based on Nos3 (Rno)
- Nppa: marker via orthology, IEA based on Nppa (Rno) | implicated via orthology, IEA based on NPPA (Hsa)
- Nppb: marker via orthology, IEA based on Nppb (Rno) | implicated via orthology, IEA based on NPPB (Hsa), Nppb (Rno)
- Npr1: implicated via orthology, IEA based on NPR1 (Hsa)
- Nr1h3: implicated via orthology, IEA based on NR1H3 (Hsa)
- Nrg1: implicated via orthology, IEA based on NRG1 (Hsa) | marker via orthology, IEA based on Nrg1 (Rno)
- Olr1: implicated via orthology, IEA based on OLR1 (Hsa)
- Opa1: marker via orthology, IEA based on Opa1 (Rno)
- Oprd1: implicated via orthology, IEA based on Oprd1 (Rno)
- Oprk1: implicated via orthology, IEA based on Oprk1 (Rno)
- Pappa: implicated via orthology, IEA based on PAPPA (Hsa)
- Pcsk2: implicated via orthology, IEA based on PCSK2 (Hsa)
- Pde5a: implicated via orthology, IEA based on Pde5a (Rno)
- Pdgfd: marker via orthology, IEA based on Pdgfd (Rno)
- Pebp1: marker via orthology, IEA based on Pebp1 (Rno)
- Pecam1: implicated via orthology, IEA based on PECAM1 (Hsa)
- Pgf: implicated via orthology, IEA based on PGF (Hsa), Pgf (Rno)
- Phactr1: marker via orthology, IEA based on PHACTR1 (Hsa), Phactr1 (Rno) | implicated via orthology, IEA based on PHACTR1 (Hsa)
- Pla2g7: marker via orthology, IEA based on PLA2G7 (Hsa)
- Plat: implicated via orthology, IEA based on PLAT (Hsa)
- Plau: marker via orthology, IEA based on Plau (Rno) | implicated via orthology, IEA based on PLAU (Hsa)
- Plaur: marker via orthology, IEA based on PLAUR (Hsa), Plaur (Rno)
- Plcb1: marker via orthology, IEA based on Plcb1 (Rno)
- Plcb3: marker via orthology, IEA based on Plcb3 (Rno)
- Pln: implicated via orthology, IEA based on Pln (Rno)
- Pon1: implicated via orthology, IEA based on PON1 (Hsa)
- Postn: marker via orthology, IEA based on Postn (Rno)
- Ppara: implicated via orthology, IEA based on PPARA (Hsa)
- Ppargc1a: marker via orthology, IEA based on PPARGC1A (Hsa), Ppargc1a (Rno)
- Prkd1: marker via orthology, IEA based on Prkd1 (Rno)
- Proc: marker via orthology, IEA based on PROC (Hsa)
- Psma6: implicated via orthology, IEA based on PSMA6 (Hsa)
- Ptgis: implicated via orthology, IEA based on PTGIS (Hsa)
- Ptgs2: implicated via orthology, IEA based on PTGS2 (Hsa)
- Ptn: marker via orthology, IEA based on Ptn (Rno)
- Rad50: implicated via orthology, IEA based on Rad50 (Rno)
- Ranbp1: marker via orthology, IEA based on Ranbp1 (Rno)
- Rbp4: marker via orthology, IEA based on RBP4 (Hsa)
- Reg1: marker via orthology, IEA based on Reg1a (Rno)
- Ren1: marker via orthology, IEA based on REN (Hsa)
- Ren2: marker via orthology, IEA based on REN (Hsa)
- Retn: marker via orthology, IEA based on RETN (Hsa)
- Rora: marker via orthology, IEA based on RORA (Hsa)
- Rps6kb1: marker via orthology, IEA based on Rps6kb1 (Rno)
- Ryr1: implicated via orthology, IEA based on Ryr1 (Rno)
- S100b: marker via orthology, IEA based on S100b (Rno)
- Sdc1: marker via orthology, IEA based on Sdc1 (Rno)
- Sdc4: marker via orthology, IEA based on SDC4 (Hsa)
- Selp (selectin, platelet): marker via orthology, IEA based on SELP (Hsa); IEA based on SELP (Hsa), Selp (Rno) | implicated via orthology, IEA based on SELP (Hsa)
- Serpine1 (serine (or cysteine) peptidase inhibitor, clade E, member 1): implicated via orthology, IEA based on SERPINE1 (Hsa); IEA based on Serpine1 (Rno)
- Sfrp2: marker via orthology, IEA based on Sfrp2 (Rno)
- Shh: implicated via orthology, IEA based on Shh (Rno)
- Sirt1: marker via orthology, IEA based on Sirt1 (Rno)
- Sirt3 (sirtuin 3): marker via orthology, IEA based on Sirt3 (Rno)
- Slc27a1: marker via orthology, IEA based on Slc27a1 (Rno)
- Slc27a6: marker via orthology, IEA based on Slc27a6 (Rno)
- Smad2: marker via orthology, IEA based on Smad2 (Rno)
- Smad4: marker via orthology, IEA based on Smad4 (Rno)
- Socs1: marker via orthology, IEA based on Socs1 (Rno)
- Sod1: implicated via orthology, IEA based on SOD1 (Hsa)
- Sod2: implicated via orthology, IEA based on Sod2 (Rno) | marker via orthology, IEA based on SOD2 (Hsa), Sod2 (Rno)
- Sod3: implicated via orthology, IEA based on SOD3 (Hsa)
- Sparc: marker via orthology, IEA based on Sparc (Rno)
- Spp1: implicated via orthology, IEA based on SPP1 (Hsa)
- Srsf1: implicated via orthology, IEA based on Srsf1 (Rno)
- Tbx3: marker via orthology, IEA based on Tbx3 (Rno)
- Tbx5: implicated via orthology, IEA based on Tbx5 (Rno)
- Tek: marker via orthology, IEA based on Tek (Rno)
- Tfpi: marker via orthology, IEA based on TFPI (Hsa), Tfpi (Rno) | implicated via orthology, IEA based on TFPI (Hsa)
- Tgfb1: implicated via orthology, IEA based on TGFB1 (Hsa) | marker via orthology, IEA based on Tgfb1 (Rno)
- Tgfb2: marker via orthology, IEA based on Tgfb2 (Rno)
- Tgfbr1: marker via orthology, IEA based on Tgfbr1 (Rno)
- Tgfbr2: marker via orthology, IEA based on Tgfbr2 (Rno)
- Th: implicated via orthology, IEA based on TH (Hsa)
- Thbs1: marker via orthology, IEA based on Thbs1 (Rno)
- Tlr4: implicated via orthology, IEA based on TLR4 (Hsa)
- Tnc: marker via orthology, IEA based on Tnc (Rno)
- Tnf (tumor necrosis factor): marker via orthology, IEA based on Tnf (Rno)
- Tnfrsf11b: marker via orthology, IEA based on TNFRSF11B (Hsa)
- Tnfrsf14: marker via orthology, IEA based on Tnfrsf14 (Rno)
- Tnfrsf1a: implicated via orthology, IEA based on Tnfrsf1a (Rno)
- Tnfrsf1b (tumor necrosis factor receptor superfamily, member 1b): marker via orthology, IEA based on Tnfrsf1b (Rno)
- Tnfsf11: marker via orthology, IEA based on TNFSF11 (Hsa)
- Tnfsf4: implicated via orthology, IEA based on TNFSF4 (Hsa)
- Tnnt2 (troponin T2, cardiac): marker via orthology, IEA based on TNNT2 (Hsa)
- Trem1 (triggering receptor expressed on myeloid cells 1): implicated via orthology, IEA based on Trem1 (Rno) | marker via orthology, IEA based on TREM1 (Hsa)
- Trpv1 (transient receptor potential cation channel, subfamily V, member 1): implicated via orthology, IEA based on Trpv1 (Rno)
- Ttn: marker via orthology, IEA based on Ttn (Rno)
- Txn1: marker via orthology, IEA based on TXN (Hsa)
- Txnrd1: marker via orthology, IEA based on Txnrd1 (Rno)
- Ubd: implicated via orthology, IEA based on Ubd (Rno)
- Uts2: marker via orthology, IEA based on Uts2 (Rno)
- Uts2r: marker via orthology, IEA based on Uts2r (Rno)
- Vcan: marker via orthology, IEA based on Vcan (Rno)
- Vdac2: implicated via orthology, IEA based on Vdac2 (Rno)
- Vegfa: implicated via orthology, IEA based on Vegfa (Rno) | marker via orthology, IEA based on VEGFA (Hsa), Vegfa (Rno)
- Vegfb: implicated via orthology, IEA based on VEGFB (Hsa)
- Vwf: marker via orthology, IEA based on Vwf (Rno)
- Wrn: implicated via orthology, IEA based on WRN (Hsa)
- Xrcc3: implicated via orthology, IEA based on XRCC3 (Hsa)
- Ybx1: marker via orthology, IEA based on Ybx1 (Rno)
- Zeb2 (zinc finger E-box binding homeobox 2): marker via orthology, IEA based on Zeb2 (Rno)

Further genes annotated to more specific terms (31):
Itgam, Il1rl1, Ifng, Ndufb5, Dram1, Rit2, Tbx1, Mir126a, Plcg1, Ikbkg, Ppbp, Dsc2, Arhgap17, Zeb1, Il33, Il4, Gpx3, Pten, Pf4, Mir155, Gata5, Rhoa, Bax, Cacng4, Ifngr2,
Mir146, mt-Co2, Sqstm1, Sdhb, Casp7, Serping1
